Cation channel sperm-associated protein 1 (CatSper1)
Therapeutic Target Database, literature-reported target

Gene: CATSPER1
Synonyms: hCatSper; CatSper1
Function: Voltage-gated calcium channel that plays a central role in calcium-dependent physiological responses essential for successful fertilization, such as sperm hyperactivation, acrosome reaction and chemotaxis towards the oocyte.

Drugs by highest clinical status
Investigative: HC-056456 (blocker (channel blocker)); NNC55-0396 (blocker (channel blocker)); PGF1alpha (activator)
